Gene set: Cancer Stem cell:Ovarian Cortex
Species: Homo sapiens
Database: Enrichr library CellMarker Augmented 2021
Set type: marker genes of a cell type
Resource: http://biocc.hrbmu.edu.cn/CellMarker/

Genes (100):
- ECM1 (extracellular matrix protein 1)
- FAP (fibroblast activation protein alpha)
- CLIP4 (CAP-Gly domain containing linker protein family member 4)
- NBL1 (NBL1, DAN family BMP antagonist)
- HRH1 (histamine receptor H1)
- LAMA2 (laminin subunit alpha 2)
- OSMR (oncostatin M receptor)
- LPAR1 (lysophosphatidic acid receptor 1)
- MMP14 (matrix metallopeptidase 14)
- GBP3 (guanylate binding protein 3)
- CRIM1 (cysteine rich transmembrane BMP regulator 1)
- LAMB3 (laminin subunit beta 3)
- FOXQ1 (forkhead box Q1)
- AHR (aryl hydrocarbon receptor)
- TSPAN8 (tetraspanin 8)
- LUM (lumican)
- GBP1 (guanylate binding protein 1)
- C1QTNF1 (C1q and TNF related 1)
- F3 (coagulation factor III, tissue factor)
- RIN2 (Ras and Rab interactor 2)
- GLIS3 (GLIS family zinc finger 3)
- PLAU (plasminogen activator, urokinase)
- INPP1 (inositol polyphosphate-1-phosphatase)
- NT5E (5'-nucleotidase ecto)
- MMP3 (matrix metallopeptidase 3)
- ANXA1 (annexin A1)
- CAST (calpastatin)
- CAPN2 (calpain 2)
- ITPRIPL2 (ITPRIP like 2)
- COL6A3 (collagen type VI alpha 3 chain)
- SGK1 (serum/glucocorticoid regulated kinase 1)
- FLG (filaggrin)
- IGFBP7 (insulin like growth factor binding protein 7)
- MMP2 (matrix metallopeptidase 2)
- ELK3 (ETS transcription factor ELK3)
- TGFBR2 (transforming growth factor beta receptor 2)
- LTBP2 (latent transforming growth factor beta binding protein 2)
- ITGBL1 (integrin subunit beta like 1)
- TNS3 (tensin 3)
- ITGA1 (integrin subunit alpha 1)
- TM4SF1 (transmembrane 4 L six family member 1)
- EPAS1 (endothelial PAS domain protein 1)
- SERPINB7 (serpin family B member 7)
- TNC (tenascin C)
- PLAT (plasminogen activator, tissue type)
- DMBT1 (deleted in malignant brain tumors 1)
- CD44 (CD44 molecule (IN blood group))
- PRRX1 (paired related homeobox 1)
- HEG1 (heart development protein with EGF like domains 1)
- EPS8 (EGFR pathway substrate 8, signaling adaptor)
- S100A3 (S100 calcium binding protein A3)
- DCN (decorin)
- PDGFRB (platelet derived growth factor receptor beta)
- LAMA4 (laminin subunit alpha 4)
- SERPINE2 (serpin family E member 2)
- LGALS3 (galectin 3)
- AHNAK (AHNAK nucleoprotein)
- EMP1 (epithelial membrane protein 1)
- S100A10 (S100 calcium binding protein A10)
- IL36R (interleukin 36 receptor)
- FOSL2 (FOS like 2, AP-1 transcription factor subunit)
- CAV1 (caveolin 1)
- FILIP1L (filamin A interacting protein 1 like)
- PAM (peptidylglycine alpha-amidating monooxygenase)
- CD109 (CD109 molecule)
- ADAM12 (ADAM metallopeptidase domain 12)
- S100A6 (S100 calcium binding protein A6)
- MVP (major vault protein)
- CEMIP (cell migration inducing hyaluronidase 1)
- MYOF (myoferlin)
- NDRG1 (N-myc downstream regulated 1)
- ISLR (immunoglobulin superfamily containing leucine rich repeat)
- MXRA5 (matrix remodeling associated 5)
- ANXA2 (annexin A2)
- CSF1 (colony stimulating factor 1)
- PLSCR4 (phospholipid scramblase 4)
- CYBRD1 (cytochrome b reductase 1)
- MMP1 (matrix metallopeptidase 1)
- CCDC80 (coiled-coil domain containing 80)
- LRRC15 (leucine rich repeat containing 15)
- INHBA (inhibin subunit beta A)
- POSTN (periostin)
- SERPINE1 (serpin family E member 1)
- COL17A1 (collagen type XVII alpha 1 chain)
- C1S (complement C1s)
- DAB2 (DAB adaptor protein 2)
- NFE2L2 (NFE2 like bZIP transcription factor 2)
- PDCD1LG2 (programmed cell death 1 ligand 2)
- HAS2 (hyaluronan synthase 2)
- AXL (AXL receptor tyrosine kinase)
- MAML2 (mastermind like transcriptional coactivator 2)
- TGFBI (transforming growth factor beta induced)
- ABCC3 (ATP binding cassette subfamily C member 3)
- SSPN (sarcospan)
- TIMP1 (TIMP metallopeptidase inhibitor 1)
- PDGFRA (platelet derived growth factor receptor alpha)
- IGFBP3 (insulin like growth factor binding protein 3)
- ACTA2 (actin alpha 2, smooth muscle)
- SRPX2 (sushi repeat containing protein X-linked 2)
- LGR5 (leucine rich repeat containing G protein-coupled receptor 5)
